Krabbe disease
Homo sapiens, GenCC gene-disease validity submissions

Identifier: MONDO:0009499

Genes (1):
- GALC (galactosylceramidase): definitive (autosomal recessive, ClinGen) PMID:8281145 PMID:8769874; strong (autosomal recessive, Genomics England PanelApp); strong (autosomal recessive, Labcorp Genetics (formerly Invitae)) PMID:7437911 PMID:8786069; definitive (autosomal recessive, Laboratory for Molecular Medicine); 4 more
